Gene list: MP0010769 abnormal survival
Species: Mus musculus
Database: Enrichr library MGI Mammalian Phenotype Level 3
Set type: genes associated with a phenotype

Genes (3133):
Spry2 B9d2 Crabp1 Col1a2 Gsx2 Shh Msx1 Gata2 Akap8 Polg Cd22 Gsk3b Ltbp1 Atp7b Bmp5 Lamc2 Kat6a Prkcq Klf5 Lhx6 Pemt L7R19 Mapkapk2 Inppl1 Eya4
Rbbp8 Nme1 Bbs4 Foxc2 Mterf3 Dbf Tlx3 Iac Acaca Mybl2 Spi1 Abcg5 Hadha Slc6a9 Gnb1 crsp oed Eif3c Palld Enah Ss18 31BEX Ss18l1 Atm Actb
Pot1b Dap3 Casp3 Capn2 Clcn7 Tbx10 Aicda Timeless Klf2 Eif2s2 Lbx1 Furin Myog Hoxc13 Ncdn Tgfbr2 Aph1a Chrnb2 Ctbp2 l7Rn4 Cks1b L11JUS42 Gars1 7A6EX DEAR1
Creb3l2 Sox17 Tyl CRF16 Pold1 F11r Enpp1 Atp1a3 Hells Scnn1b Eloa Grin1 mt-Rnr2 Tpi1 Slc17a5 DSK8 Tfam Ptrh2 Jag1 Prokr2 Dnajc6 Smad7 Gcm2 Top3b Mcm6
Sil1 Maf Kpnb1 Glce Sos1 Nr6a1 Nlk L4JUS21 Hk2 Lig4 Ywhaq Adam19 T6GA Ptpn2 Vegfd CLS Atp6v0d1 Scnn1a Neurod2 Ubr5 Apoca CBLL Abl1 Adam12 Cnp Nppc
Dhcr7 L11JUS44 Schip1 Foxn1 M154ASP Blmh Drap1 Myt1 Kcnc1 Rbbp6 Stk11 Sphk1 Atp1a1 Sptlc1 Spns1 Bdkrb2 Sirt1 Ift122 Piga Gcgr Nf1 Psmg1 Klf6 Ikbkg Uba5
Bicc1 Odc1 Pts Gna13 Smad4 Reck Snap25 Epn1 Stxbp5 Socs7 Smtn Csrnp2 Foxd3 Terf2 Apob Klf3 Mzf1 Pfn2 Fbln1 uns Kiss1r Ahctf1 Lyn Nfkbia Scarb1
Itch Rnf8 Mllt1 Cul7 Kdr Traf3ip2 Rps6kb1 Slc37a4 Srsf3 Prkdc Alg13 Ripply2 Prkar1a Edn1 Esrrb Shb Lefty2 Col10a1 Slc5a3 G2E L11JUS28 Fzd4 Pkdcc Usp14 Polr1b
Pdgfra Rangap1 Npc2 Kcna2 Tfap2a Perp Hoxd12 Sptbn1 Usp8 L11JUS18 Hdac7 Eif4g2 Fkbp8 Pex7 Spry4 Ptpn11 Smad1 Itgb4 Gfra1 Tiparp Foxq1 Cngb1 Cpvl Cfh 97C2
Hrtfm4 Cdx2 Tarbp2 Htra2 Ugcg Nfe2 Deaf1 Cln3 Ppard Rfx6 Plagl1 Rtn4 Lamtor2 Ndufs4 Erg Crim1 Ctla4 oel Trim33 Thbd Srd5a3 Nos2 MIR106A-363 Ctbp1 Terf2ip
L15R1 Pcyt1a Slitrk1 Scx Slc23a2 Slc17a7 Cdk8 Foxm1 L4JUS27 L4JUS29 Hhex Kmt2e Cnga2 Mapk3 Acvrl1 Tmed2 Mycn Bcl11b Nrf1 Nfe2l1 Ptpn6 Nfkb1 Lpar4 Dhx9 Rxrb l7Rl2
Scn1a Pex14 Ezr Ptk2 Ap3b1 Ndfip1 Eif2ak3 Ldb1 H1f0 Mv Sox3 L4JUS16 Rbms1 Caprin1 Acss1 Cul4a Mkks Brd4 GRO86 Rttn Snai2 Dlg4 Htt Itpr2 Zeb1
Ppm1k Dph1 Hmgn1 Glul Estoq1 Impdh2 Cacng2 Tpm1 Cebpa Ubc Max Pcmt1 Fh1 Fgfr3 Ripk4 Dnase2a Ovol2 Oca2 Edn3 Cdk5r1 Srsf2 Fasn Rarb Cyld Tfpi
Arhgap35 Ntrk2 Myl7 Sec24b Als2 Lrpap1 Sco2 Phactr4 L11JUS55 Dad1 Raf1 Tshz2 Tcf3 Rbm19 Bace1 Bhlha15 Arnt2 Msi1 Mapk7 Adipoq Strap Foxh1 Rgs4 Cps1 Ube4b
Plec Inhbb Chrd Atp2a2 Rtel1 Nup214 Nil Nr5a1 Tpp1 Rag2 L11JUS25 Serpini2 Itga3 Cul3 Tln1 Nkx2-1 Zfr Cyp17a1 Hand2 Aff4 Srsf10 Ass1 Ghr Tmod1 Trim28
Glb1 Trex1 Dmbx1 Kif7 Lsm4 Krt4 L15R9 Cited1 Acadl Nr3c1 Ctsa Sox18 Ddx11 Dnajc24 Rab3a Ect2 Zfp385a Cntnap1 Osr2 Cnpy3 Rptor Xrcc1 Pex2 Ptprj Cert1
Cd247 Hoxb1 Foxo1 Adamts1 Ubp1 Gstml Man2a1 Tcea1 PSRT Tal2 Bag6 Espq2 Ubr2 Ndn Wrn Plod1 Clns1a Rec8 Hs6st1 Ikbkb Dtl Dctn1 Ddc Rap1a Gstz1
Traf2 Sh2d3c Pfkm TMGC19 Taf4 Nxn Aurka Dmpk Incenp Cald1 Dnmt3a Cabin1 Huwe1 Xrcc2 Thim Senp2 Dll1 Slc12a1 Ern1 Eno1 Coq7 Bcl2 Zbtb20 Phox2b SKP
Tial1 Gjc1 Ptpn22 Cops5 Hsd3b7 Tgm1 Dach1 Slc6a4 Sim2 Irf2 Lhx3 Wasl Zfp24 Usp18 Pex11b Pthlh L11JUS45 Chrna7 Trim55 Mixl1 UREHR1 Rbl2 Psmc4 Trim71 Meg3
L10R4 Ippk Invs Actl6b Krt5 Ece1 Chek1 Baz1b L11JUS20 Tyr Map3k8 Tbr1 Npr2 Trp53bp2 Ing1 Gabra1 Pnpla2 Plcg1 Irag1 Sbds Helt Upk2 Itga7 Eaf2 Morf4l1
L7R10 Hdac8 Cited2 Ttn Il2rg Bahcc1 Nup155 Atp2c1 Nr1h2 Egfl7 Dbh Nell1 Il4ra Msgn1 Col4a4 Yy1 Neurog1 Il10rb Ercc6 Cys1 L10R7 Htr3a Mapk8ip1 Mcoln3 Akap6
Prnp Pdgfrb Mapk1 Mcm3ap Rbpj Rad23b E2f5 L11JUS19 Disp1 Sgpl1 Ift88 Jph1 Insig1 Pdcd2 Notch2 Hck L4JUS20 l1Rk2 Gli1 Luzp1 Adrm1 Hesx1 Ap1m1 Capns1 Tusc2
Sptb Kat6b L7R16 Alpl Crebbp Chat Psenen Nfatc1 Nuak1 Dgcr8 Scn1b Recql4 Pdgfb Mark3 Nkx3-2 Calcrl VSD Dmrt2 H2-DMa Pafah1b1 Med21 Mark2 Ostm1 Ctsg l1Rk1
Mecom Pax8 Hes7 Lhx4 Enc Dnase1 Gnas Dst awg Rbl1 Ppargc1b Opa1 Col5a1 Cradd Apbb1 CRSL Npr1 E2f4 Pmm2 Fgf3 Prkg1 Tab2 Ccne1 L4JUS12 Gpi1
Glg1 Nckap1 Tshr Ube2l3 Stat1 Cul1 Pou5f1 Paxip1 Lama3 Ror2 Ror1 Rora Htr1a Dsg2 Reln Edaradd Inpp4a Strbp Prss8 Grem1 Trp53 l7Rn1 Ptpn12 Pkm Atp1a2 Phgdh Nrxn2
Suds3 Ppargc1a Crb1 Ift20 Sema3a Adamts20 Ppp1r15b Foxp2 Mst1r Pgame2 Zpr1 Ncoa6 Spen Tbx5 Vps54 Ppp1r3c Tfdp1 Kif11 Shisa2 Gdf5 Far Aff1 Lipa F11 Hrtfm3
Nfix M174-16TPO Cybb Slc6a11 Ly6e Arhgap5 Zfp950 Fbn1 Abcb7 Meox2 Elp1 Suz12 Ncstn Gabrb3 Abcb1a Psmc1 Pds5b Trf Mfn2 Stat5a 12AEX Slc34a2 Ank2 Mcl1 L11JUS6
Daxx Gphn Pth1r Nuak2 Snapin Mrtfb Kcnq3 Chfr Scn4a Cmah Pes1 Hoxb2 Extl3 Ddb2 Cyp24a1 Cbx2 Fgf9 Tie1 Ehmt1 Smn1 Cntf Sptlc2 Nkx2-2 Capn7 Atoh8
n-TUtca2 Tubg1 Lamb3 Mtor Cox10 Brca1 Ube2n Hoxa2 Bcl6 Igf2bp1 Wasf2 Col4a5 Lin9 Nherf1 Stk36 Tle5 Smo Ppia Lmna Cdc42 Senp1 L11JUS50 Dag1 Ncapg2 Hdac1
Ercc8 Mbd2 Kcnab1 MOMMED3 Rad51c Mir133a-1 Nlrp3 Pygo1 Slc23a1 SZT1 Vamp1 Pou3f2 Adrb1 Srf L4JUS17 Syk Zic4 Hbegf Aebp1 Abi1 Mylk Pik3cb MIR106B-25 Rabgef1 Chrng
Col4a1 Arx Npr3 Atp7a STRX4 Dand5 Ptpn9 Kcnj8 Vcam1 Ssr1 Tnfrsf1a Cdc73 Atp8a2 Snx2 Xpa Fxr1 Tpm3 Bbc3 Plk2 Gpr4 Ndst1 Mlh1 Crkl Col3a1 Ndufa13
L4JUS31 Csf1 Bbs1 Itgb1 Slc25a26 Cbl Szt2 Racgap1 Map1b Dlc1 Phb2 Nbn Prmt1 Sox11 Mgp Alx3 Hsd11b2 Trrap Kcnj10 Tanc2 Adamts9 L11JUS34 Rnaseh1 Ap2m1 Cfsw2
Grhl3 Nck1 L11JUS40 SLS Chst11 Cfid Vezf1 BLITE Bcar1 Birc6 Wnt9b Acd L11JUS16 Klf4 Tead1 Ncor1 Glis2 Smpd1 Spic Apex1 Hap1 Stx1a Cxxc1 Fgf4 Wdtc1 Ret
Hdac4 Slc18a2 Dusp6 Stim1 Cdkn2c Smarca4 Aco1 Prkcd Lgi1 Plrg1 Foxi1 Cask Nbea Mid1 Zfpm2 Mlst8 Hic1 Hoxb4 PCDHG P4ha1 Cenpe Msc Kcnh2 Trak1 Magi2
Tfap2c Plxnd1 Rgs14 Foxf1 Prickle1 Ptgs1 Acvr2a Actc1 NMF31 Epb41l5 Foxl1 Pros1 Sbf1 Tbce Dab1 Top2b Arfgef2 Tacc3 L11JUS46 Hey1 Prkra Rax Cacnb2 Gabbr2 Bsnd Tnfaip8l2
NMF65 Dab2 Csf1r Hnf1a Ehd1 Ercc3 Ankrd17 Dhx58 Pxn Cnr1 Pias4 Phc1 Mocs1 Fermt3 Nxf1 Ccw Tns2 Islr2 Nog Psen1 Nrp1 Foxb1 L4JUS30 Camk2a Prkci
Vdac1 Bcor Robo3 Smarca5 Arf6 Lmo2 Adnp Dnm2 Kcnq2 Angptl3 Uchl5 Vps53 Ache Atp2a1 Tardbp Rev1 Cdkn1a Ntrk3 L11JUS49 l1Rk5 Krit1 Wasf1 Fzr1 Prkd1 Pkd1 Gsn
Casp2 Macf1 Btc Fcer1g Vcan Atp1b2 Rpsa Jag2 XMO3 Rbm15 Tab1 Ro60 XMO4 Unc79 Ewsr1 Il2rb Man1a2 Eri1 Chrna1 Atg16l1 Chga Apc Akt1 Slc4a10 Kcnma1
Irf8 Atf2 Hcn2 Otp Suv39h1 Tgif1 Psmd4 Spop Olig1 Etv1 Fras1 Cacna1a Star Sumf1 NUR46 seb Ercc5 Fcgr2b Tcf21 Srebf1 Add1 Men1 Zfp36l2 Hus1 Asph Gnao1
Atxn1 Nova2 Tmem38a Tshz3 Aldh1a3 Slc2a9 L4JUS4 Ins2 Sulf2 Napa E2f2 Msra Kcna1 Nsdhl Hmx1 Lgr4 Spint1 Ryk Grhl2 Ambra1 Avpr2 Hira Ank1 Dok2 Nanog
Gnai2 Cdca8 Map2k5 Usp1 Gfap Cttn Pcca Plxnb2 Atp6ap2 Ung Espq3 Fosl1 Ppp3r1 Numb Map3k3 Ephb4 Gna11 Hydin Acta1 Jup Tbx22 Irf6 Stpy Bard1 Fgl2
Stxbp1 Cst6 Fbxl5 Scube1 Avil Cdk5rap2 Tfb1m Syngap1 Pax4 Pak4 Fezf1 Ppp2ca Poll Lactb2 l1Rk8 Slc2a4 Alg5 L11JUS17 GAND Ptch1 Eef1a1 Pbx1 Grm1 Rigi Zic5
Podxl Naca ANRG2 Gfus Grb2 Per2 Txnrd2 Pam DSK6 Adcyap1r1 Nampt Acvr1b Foxp3 L11JUS54 Cyp1a2 Pde2a Lmnb1 Hif1a Rims1 Ssbp3 Selenop H2ax Cntfr Dlg1 Plppr4
Ncam1 Fktn Gbx2 Ubr1 Thra Creb1 Rnf4 Dnajc3 Map4k4 Rln1 Tgfbr1 Ldb3 Patz1 Anxa7 Gas1 ESSA99J1 Nfat5 SHAR Cops3 Gad1 Dll4 Pex11a Cisd2 Kat5 Itga9
Unc13a Meis1 Lmo7 Rab23 Hoxd11 Xist Vezt Lats2 Pax6 l1Rk6 cod Ihh Pknox1 Gata3 L15R12 Pisd Bsg Kif1a Lbr Dvl3 Frl Trpm6 Casr Rlim Slc4a4
Ppp2r5d Gata6 Terc Ezh2 Bmpr2 Bmpr1a Ndrg3 Asl Prop1 Hoxc4 Rag1 L7R11 Bnip3l Gnb5 l7Rk1 Ep300 Tlx2 Gsc Nle1 Rab8a Dnm1 Ehhadh Map3k7 Fkbp1a Pgm3
Tbx18 Rad9b Estoq3 Celsr3 Hexb Pou4f1 Nkx1-1 Lrp5 Itga11 Insm1 Nelfb Scg5 Ilf3 Msh6 Aspa Rw Surf1 Traf3 MSP4 Rock1 Has2 Fbxl20 Tctn1 Hmbs Neurog2
Sulf1 Pkhd1 TIMO Ptprs Fgf18 Rtl1 Nfia Rassf1 Ace L4JUS19 Dppa4 Ednra Qd Pou1f1 Upf2 Esr2 Shoc2 Gdf3 L11JUS38 Nphs1 Rbx1 Ids Adra2b L4JUS22 Egln3
Slc39a4 Syt1 Ank3 Tbx20 Arhgdia Hexim1 Pfdn5 Nr2f2 L7R12 Zc3h12a Pou2f1 Traf6 Ttc7 Ofd1 Pax2 exma Pik3ca Gjb1 Rpa1 Myh11 ESSAM2 Adgra2 Gfi1b Lbw3 Ttl
Dlx1 Ctsl Wdr55 Spag6 Ahi1 Tulp3 Cplx1 Ift172 Zmpste24 Hdac5 Mcoln1 Slc22a5 Unc5b Ep400 Mdm4 Trip13 Krt6b Nr4a3 Rfx1 Rspo3 Setd7 Mad1l1 Vav1 Idua Ctnnb1
W3GA Cyfip1 Prkaca Nr5a2 Six3 Gulo Ccnd2 H2az1 Hoxa4 Pdcd1 Trim54 Nr2f1 Ddx20 Ccdc47 Tor1aip1 Rnf2 Basp1 Prdx1 Tbx6 Hemk2 Hapln1 Atg7 A1cf RAZ Bptf
l7Rn2 Tmem38b L11JUS22 Ethe1 Junb mneu Adam17 Pou2f2 Cdkn1b Wc Hfe Tex19.1 Blnk Abca1 Hba Krt18 Gdnf CRPT l17Pas2 Atcay Prf1 Cfsw1 L15R11 Ppm1f M183-15TPO
Kcnj6 Ddr2 Slc3a2 Adam10 Bcl10 Atrn Sox2 Hoxa3 Mttp Gli3 Keap1 Phip Snap23 Lmo4 Msh2 Runx1t1 Slc2a8 Slc5a7 Mfn1 S100a4 Endog Npm1 Itga8 Ptdss1 Tbx3
Mir126a Cldn5 Rxrg Pten Olig2 Lamc1 Tead2 Fuz Icmt B3galnt1 L11JUS32 Phf21a Lifespan2 Cdkn2a Gabra2 Gnasas1 Plekha1 Naglu Dgkd L11JUS14 Mta2 Gck Hnrnpc Nek8 Ctnnd1
Stub1 Rspo2 Rce1 Sp8 Hlx Adarb1 Lrp8 Tnfrsf13b Fgf8 Flcn Carm1 Gabrd Hrtfm2 Rpgrip1l Nmt1 Mad2l1 Myf5 Abca3 Maml1 Hbb-b1 Srrt Tsil S1pr4 Otx1 Taf10
Vcl Liph Hmgcr M128-7TPO Eya1 Gatad2a ML Ago2 Bak1 Lama5 Slc27a4 Fth1 Atxn2 Nkx3-1 Rasa3 Lrp6 Fdft1 Dbnl Emx2 TSK2 Smarcc1 Smchd1 GRO30 Robo2 Ets1
Ddx17 Bysl XLCH Kif18a Apobec1 Arid4b Ano1 Tfrc Abca5 Dkk1 Tnfrsf11b L4JUS14 Ctcf Xirp2 Osr1 Slc7a10 Aatf Kif26b Fgfr2 Amph Serpinb5 Atp2b1 Gdf7 Bmper Myl1
NMF67 Chd8 Tcf7l1 Hmgcl Appd1 Scn5a Scn3a Nhlh1 Peg10 Ywhae Fut8 Bid Gap43 Sp2 SNOL L11JUS35 Sun1 Tfcp2l1 Dnah11 Bub1 Mab21l2 Mtr Sumo1 Vsx2 Slc2a2
F5 Ppm1b Sall1 Bnc2 Fig4 Gtf2ird1 Tcra Tnni3 Dsp Ccnt2 Pax7 Mbd3 Jam3 Wwox Gdf6 jg Coil Tcf15 Htr4 Hoxa13 Sel1l Sh3bp2 Mmp2 Tpbg Htr2c
Rgs5 Rpl29 Mapk8ip3 F11EX Hey2 Traf4 Rybp Vegfc Aplp1 Slc31a1 F10EX Cdkn1c Smad5 Aga Gjb5 Zfp36l1 Pcna L11JUS56 L11JUS23 Rpl38 Sf3b1 Ints1 Hhip MIR17-92 Rarg
Drgx L7R14 Prkab1 Slc19a1 Cfl1 L11JUS21 Ciapin1 Gpx4 Clcn3 Hspa4 Bag1 Jun Dusp9 Motp1 Prdm1 Runx3 Hoxd3 Ighmbp2 Synj1 Alox15 Msi2 Fgf16 Jarid2 Hba-x Ctsb
Tgfb1 Alas1 Agrp Hmx2 Bmp10 Kif20b Pitx1 Prrx1 Gata1 Lrfn2 Bad Mlph Stambp Trip11 ESSA1A L11JUS41 Kcnk5 Mef2c Etv5 Neb Uhrf1 Hras Pde4b Prmt5 Twist2
Il11ra1 Mafb Fshr Slc19a2 St14 Pcsk1 B4galt1 Ptprb Nrdc Flnb Foxg1 Clps L4JUS23 Trp73 Gmnn Krt6a Rad51b Rfx4 Stat3 Dsc3 Rdh10 Qki Ccn2 Ccna2 Pde4d
L7R8 Plpp3 Emg1 Ccn1 Itga4 Zeb2 Slit1 G6pdx Csrnp1 Atoh1 Procr Smurf1 Aifm1 Pitx2 Errfi1 Cyp7a1 Poglut1 Btf3 Dnajc5 Mib1 Trps1 L11JUS7 PNC Mapk8 JPL
Itgav Hpgd Bpnt2 Bld Mycbp2 Pcsk5 L7R18 Trp63 Agtr1a Zfp568 Sgcd Ephb2 E2f7 Tsix Tal1 Dlx6 Cenpa Syt2 Plagl2 Egfr Kif22 Slc35a1 Bloc1s6 Lrrk2 Rad21
Tenm4 Hs2st1 Cdkn2b Atn1 Fli1 Tkt Kat14 Espl1 Rfk Apoe Ccnb2 Sim1 Crlf1 Mef2a Fancl Unc5c Palb2 L11JUS12 Hadhb Lpcat1 Pds5a L4JUS13 Itgb1bp1 Rabggta Ecel1
Ppib sb NUR15 Wdr1 L4JUS5 FIT4 Nfya Map2k4 Prpf31 Foxp4 Myrf Lyz2 Fst Gapdh L10R2 Mmut Sox9 Igf1r Lamp2 Khdrbs1 Sptbn4 Aqp5 Foxc1 Rela Slit3
B3gnt5 Stil Hipk1 Ccnf Afdn Plk4 Gusb Foxa2 wd Lfq3 Csnk2b Braf Ppp1r12a Spout1 Tbk1 Il36rn Flna Asah1 Gja5 Pbrm1 L11JUS31 Socs3 Smpd3 Grk2 Tll1
Aimp2 Cftr Gjb3 Nfib TWIT Evx2 AVC3 Egln1 Foxf2 Mtmr2 Afmid Hmox1 Thrb Epha3 Pcnt Slc32a1 Myh10 Bclaf1 Setd2 Cntn1 Pdgfa Neurod1 Ptprf Ctsd Vti1b
Myocd Dvl2 Relb Dkc1 Epor Kidins220 Enpp2 S1pr2 Gins1 L10R1 Lrp4 Nek1 Efna3 Mafg Hoxd13 Mrs2 L11JUS52 Dcc Serpina1b Tnfrsf11a Arfrp1 Myh9 rmy Nkx6-1 L10R3
Fat1 Gk Ikzf3 Id4 Rad50 Slc26a3 F10 Pax1 Alas2 Dot1l Icam1 Mapkapk5 Ntrk1 Fga Vgf Drd1 Efemp2 Smarcad1 Hsf1 Flt4 Spint2 Arid5b Rap1b eob L1cam
Dclk2 Tpp2 STRX3 Slc12a5 Ttyh1 Thap11 Pdha1 Ugdh Ahr Hephl1 Anapc2 Chka Gucy1b1 Jph3 Ptprd Rlf L4JUS7 Pla2g3 Hnf4a L11JUS11 Ccl3 Axd Siae Pou2f3 L11JUS30
Ca12 Pax5 Vcp Snx13 Ivns1abp Nrxn1 Azin1 Gjb2 Pcyt2 Nr4a1 Nkx2-3 Etv6 L4JUS8 Fbxo45 Sp7 L7R5 Elavl1 Pura Ercc2 Inpp5d Col4a2 Tgfb2 Gadd45gip1 Rrn3 Gabpb1
L4JUS28 Tinf2 E2f3 Llgl1 Glis3 Taf8 Dync2h1 Ext2 Tyk2 Tph2 Supt20 Stx1b Slc11a2 Appd2 L4JUS18 Sin3b Vangl1 En1 Ash2l Fbxw4 Mutyh Gimap5 Wnt9a Bmp7 L11JUS24
Safb Lgr5 Ripk1 Dlx5 TZ Nf2 crn Cdc20 Cacna2d2 Col11a1 Etv2 Large1 Dhcr24 Ebf3 Inpp5k Ahsp Npepps Chd7 38DLP Tshz1 Fkbp1b Cycs Rasa1 Gnaq XMO5
Scn8a Mmp14 F13a1 Fyn Magel2 Mir206 Dlk1 Flvcr1 Flrt3 Ptger4 Nos1 Gne Trp53bp1 Smyd1 Foxe1 Scrib Zdhhc13 H3f3a Arl3 Foxl2 L4JUS15 Pkd2 Pip4k2b Drosha L11JUS9
Rac3 Uba3 Calcr Kifap3 Lnpk Nusap1 Col1a1 Hip1 Kras Fgg Myo5a Ca2 Hnrnpu Ybx1 Itgb3 Itga5 Stx4a Dnajc17 Mtx1 Kcnn2 Tead4 Alkbh1 Pelo Sall4 S1pr1 Cebpb
Ppp1r13l Sox4 Etl4 Amot Cldn1 Agrn CHOHR3 Mecp2 Irf1 Iqgap2 Parp1 Fadd Hgs Rere Brsk1 Tsg101 Pggt1b Kif1b Thbs1 Ccna1 Cops8 Pmp22 Wnk1 Egr1 St8sia2
Chd2 Vps26a Robo1 Atf1 Vamp8 Bin1 Lias Marcksl1 Cldn7 Glra1 Dync2li1 Pnpla8 Csf2 Tnnt2 Bhd Gnal Dcx L15R8 Mnat1 Notch1 Foxo3 Top1 L11JUS48 Scnn1g Impa1
Aqp11 Tns3 Sfrp1 Mgrn1 Acvr1 Sema3c Klf1 Thoc1 Cd74 Ecsit Pou3f1 Dclk1 Esr1 Ptf1a Lhx8 Efemp1 Hrtfm1 L15R10 Timm23 Dact1 Inka1 Pnpla6 Hoxc8 Tax1bp1 Cat4
Esrrg Nfasc Myf6 F8GA Hoxd10 Cpt1a Sod2 hubb Ptprc Pdss2 Exoc4 Dclre1a Prkch L11JUS47 Eomes Sox10 Ric8a Heg1 Kcnj2 Atp6ap1 L10R8 Cln6 Lfq2 Syvn1 Oxsr1
Phb1 Angpt1 Vac14 Hinfp Ppp4c D17Aus9 Fzd2 Celf4 Numa1 Tcirg1 Zic3 Chaf1a L10R5 Rims2 Mcm7 Cdk11b Mgat2 Baiap2 M1EC Kcnab2 Commd1 Map6 Gnpat Dscam Upf1
Inhba Grb10 M251ASP Exo1 Cdon Col4a3 Sp6 Acan Saa3 Psip1 XMO6 Lama1 Casp12 Fhit Cdk6 Jak2 Kif5b Notch3 Fech Tgfb3 Ptk7 Nr4a2 Mesp2 Isl2 Dock1
Dph3 Spink1 Prox1 Slc35d1 Plcb1 Aplnr Wnt7b Tia1 Arhgap6 Afg3l2 Dlx3 Cr1l Atg9a Setdb1 Lif Lifr Serpina10 Ascl1 Erbb3 Dnaja3 Celf1 Dok1 Cdc7 Slc7a7 H1f2 BPCK
F2rl1 Dnmt3b Ccr10 Hspa5 Cxcl12 L11JUS53 Frem2 Polb Cdk4 Nphp3 Amhr2 Jmjd6 Hoxa11 Ccn3 Lhx2 Sfn 2610005L07Rik Col7a1 Hexa Erbb4 Mrtfa Polr2a Wnt5a Nrg1 Xrcc4
Serpinc1 Neurog3 Cox17 Rad23a Bmal1 Slc34a1 Pdpk1 Ggcx Bag3 Mep1b ODZ3 Zbtb7a Ipmk Actr3 Pkp2 Scn9a M6pr Telo2 Pfdn1 Mllt3 Ccdc86 Pdcd4 Cflar E4f1 Timp3
Tor1a Ltn1 Lfq1 Metap2 Barx1 Sc5d tk Galc Elk3 H19 Fus Prpf19 Barhl2 Cux2 Tfap2b Nasp Sufu Cdsn Hsd17b12 Ecd Hspe1-rs1 Slc17a6 Nab1 Zbtb18 Sgsh
Itgb8 Espq4 Eif6 Aqp1 Cse1l Zic1 LXL2 Nphs2 Wnt11 Mthfd2 Supv3l1 Sirt7 C1galt1c1 ABN Eif2s1 Fancm Terf1 Fat4 Rictor Minute Dnmt1 Neo1 H2-T18 Fancd2 Acads
Bdnf Hoxa5 exf Elovl4 C2cd3 Fbxo11 Adcy3 Syne1 Prdm16 Ankrd11 Dio3 Ogt Hhat Runx2 Shroom3 Lpar1 GRO28 Flt1 B4galt5 Intu Ube2a Fxn Cdh5 Hsd17b2 Six2
Ifng Uox Brd2 Apaf1 Socs1 Zfpm1 Aktip Sftpa1 Foxj1 Inha Acvr2b Ptprv Hsf2 Otx2 Amn XMO2 Map2k7 Rapsn Lrrc17 Rnf111 Lxw4 Dyrk1a Pex5 Bmp2 Rxra
Spta1 Myh6 Ccm2 INAD Cdk2ap1 Tfeb Lifespan1 Tubb3 Wnt4 Pdgfc Ramp2 Fign Evx1 Nup98 Ptpn23 Cbs Ebf2 Ugt8a TMGC33 Ift57 Lin28a Rras2 Dsg4 Snx1 Dicer1
Hspb2 Idc Ascl2 CRF26 Aldh1a1 Dfq1 Siah1a Dlx2 Kitl Pofut1 Mitf Csnk2a1 Bcl2l11 Ubr3 Dcaf1 Arpc3 Magoh Hsd17b7 Amd1 Adamts13 Gabpa Smarcb1 Mapk14 Canx Smad6
Gsx1 Cebpg Frs2 Vangl2 Tnip1 pdw Hopx Gpc3 Usf1 Ctnna1 Tapt1 Chrna4 Foxp1 Slc25a19 Smad3 Pomc Fev Cops2 Cdh2 G2e3 Flt3 Faf1 Cd8a Fasl Mug1
Med12 Slc26a2 Ldlr Cdc45 S100a8 Foxn4 Acadm Wnt2 Adra2a Lmx1b Hcn4 Fnld Card10 Bmp8b Slc30a4 Rpl24 Hmx3 Mrc1 Zfp423 Efnb2 Npas4 Nrp2 L4JUS6 Pphln1 Itpr1
Celsr1 Asxl2 Pms2 Lmx1a Epc1 Stim2 Mtbp Col17a1 Satb1 Slc30a5 Kdm5a Dnajb6 Ybx3 Gab1 L7R7 Slc9a1 Zbtb17 Map3k4 Trpc3 Eef1a2 Ncoa3 Olig3 Cacna1b Tsc1 Lama4
Dvl1 Kat2a Pitpnb Klk4 Jund Efna5 Alx1 Cbfb Pdx1 Ccnd3 C1qa Odf2 Ppp1r14c Dmbt1 Pomgnt1 Fzd5 Fah Angpt2 Prcp Slc8a1 Isl1 Estoq4 Tbx4 Sv2a Lfng
Cacna1c Mcph1 Ube3a Herc1 Plcb3 Lmnb2 Brk1 Map2k1 Orai1 Dnmt3l Glrb Dmd Ngfr Kmt2a Shc1 Arl13b Chm Mnx1 Il6st Igf2r Git1 Bcat2 Ophn1 Slit2 Kif3a
Oat NUR30 Dlg3 Kmt2b Cbfa2t2 Araf Skil Aff2 L11JUS10 Zfand5 L4JUS24 Cryab Mdfi L11JUS59 Cpt1b Inpp5a Slc2a1 S2GA Ca4 L4JUS11 L11JUS58 Exoc6 Tasp1 Tank Mesp1
Vdr Lats1 Hectd1 Six1 Becn1 Tmed10 Dmtf1 Dpagt1 DDE Nova1 Herc2 Cecr2 Wfs1 Fgf10 Abcc9 Ryr2 Cyp26b1 Por L11JUS27 Gpx1 Ldha Fgfrl1 Ap1g1 Scn2a Aox4
Itga6 Thbs2 Ncor2 Rae1 Ppm1d Zfp830 Wwtr1 Gclc Arid3b L7R9 Ins1 Tcof1 Gys1 L15R2 Masp1 Cenpc1 Rara Zmiz1 Il4 Ntan1 Leg1 Pdlim3 Dclre1b Gja1 Psmd7
Jph2 Ptgir Nkx2-5 L4JUS9 F2r Abca12 Wdr36 Pot1a Kif5a HBB-AR Gba1 Mc2r Arg1 Nsd2 Pard3 Ovol1 Cebpe Rbm39 Lcp2 Npc1 Tcf4 Kdm1a Fermt1 Slc4a1 Smad2
Vhl Klf7 Cfsw3 Kif2a Sdhd NUR16 L11JUS36 Des Hax1 L4JUS26 Col5a2 Chmp5 Itpkb Fbxw7 Lef1 Lifespan3 Xab2 Myoz2 Atf4 Arid4a Mthfd1 Zfat Id2 Myl2 Sox5
Il10 Bsx P2rx2 Pip5k1c Nipbl Egr2 Ets2 Tgfbr3 Gigyf2 Evc GRO69 Gpd2 L11JUS26 Dcn Sav1 Get3 Slc18a3 Nectin1 Atg5 Fosl2 Lcmt1 Rps20 Proc Hspg2 Nup50
Och Pias1 Adcy7 Plau App Adk Ercc1 Pfn1 Nrxn3 Mpi Flnc Lemd3 Ilf2 Nfkb2 Dok7 Krt10 Plcb4 Chrne Map3k12 Shox2 Gria2 Lgi4 Estoq2 Pcid2 Uchl1
hy1 Hsp90ab1 Grid2 Defb1 L7R15 Cdk2 hpc Gad2 Epcam B4galnt1 Cxcl14 Cacnb4 Med1 Npas3 Irs1 Hba-a1 Slc2a3 Snai1 Ccnd1 Sox6 Ube2i L11JUS37 Hoxb3 Ikzf1 Dnm3os
Adam23 Use1 Mthfr Dmrt3 Mtm1 Chordc1 Wnt3a Lims1 Akirin2 Flii Nodal Gadd45a Pitpna Ilk Wt1 Eef1e1 Csnk1d St13 Mpl Dnah5 Ica1 Pi4k2a Parva Fkbp4 Tsv
Plk1 Krt17 Csrp3 Gabrg2 Nup133 Kcnn3 Espq1 Nedd4 Chrna3 Slc25a12 Mylpf Ren1 Serpinh1 Lrp2 Axin1 Gnl3 STXBP3A Rb1cc1 Sostdc1 Scarb2 L3mbtl3 Wdr77 Ext1 Grip1 Bub3
Cby1 Ppp1r15a Fgf23 Cds2 Plcg2 Nalcn Cyp11a1 Slc6a5 Serpind1 Crhr1 Bcl11a Ntn1 Prdm2 L4JUS25 Plod3 Hccs Tpt1 Ccdc88a Bckdk Parl Golm1 Spink5 Krt14 Cyp11b2 Tgfbi
Kdm6b Speg Zfp110 Pgap1 Lefty1 Akap10 Dgat2 Dnm1l Txnrd1 Aldh1a2 Rint1 l1Rk4 Wtap Rad54l2 Bmp4 Etv4 Aire Aplp2 Agpat2 Alppl2 Lmf1 Ehmt2 Wls Rapgef1 Nme2
Fndc3b Uggt1 Nsd1 L11JUS39 Trio Gli2 Vegfa Ppm1g Itsn1 Htr2b SSL Uros Myb Pla2g6 Psap Lbw2 Tbx15 Atxn7 Mpz Hdac2 Gamt Skull13 Il1rn Ncf4 HXD
Pomt1 Ackr3 Slc4a2 Tek Kif26a Slc6a3 Pole Igha Bmp1 Plp1 Ryr1 Arid1a Gja4 Lrp1b Tyrp1 Rad51d Serp1 Tks Lmo1 Mdh1 Hfm Hnf1b Rps19 Ddah1 Uba6
Cpb2 Ercc4 Gng3 Atox1 Pfkfb3 Angptl4 Sin3a Cripto Rrm2b Nr3c2 Alx4 Mnt L10R6 Ednrb Madd Cln8 Col2a1 Efnb1 AI848100 Eng Ddb1 Tnfaip3 Tcf12 Chuk Ctnnbip1
Ccdc85c Cdc25a Lmtk2 Slc1a2 Cgct Ppp1cb Cnbp Pnn Gdf11 Pax3 Twist1 Alm Zfx Hdac3 Uncx Jak1 Vax1 Src Krd G6pc1 Fmn1 Snca Il2ra Rif1 Atp6v0c
Alox12b Mxi1 Hoxb8 Apba1 Apoh Mre11a Fermt2 Grin2b Ate1 Tet2 Dbx1 Slc30a1 Satb2 L11JUS29 Mcm4 Snrpn Rgs10 Sirt6 Cd2ap Xrcc5 Tcf7l2 Aqp2 Ppp1r8 Tmprss6 Top3a
Pofut2 Rfng Fbxo5 SEVR Tgm2 Rapgef2 Ly6a Hes1 L11JUS57 Ppp3ca Met Hgf Elf3 Mdm2 Lamp1 AOL Fgf15 Hsp90b1 Rest Cacna1s Gnpnat1 Irs2 Plat Tsc2 Lin7a Fzd9
Pax9 Ca14 Zic2 Slc20a1 P2ry4 Tnks2 Sall3 Lhx5 Neu1 Zfp57 Mks1 Cd19 Hs3st1 Fntb Brca2 Ap3d1 Aldh5a1 Mapk6 Cd4 Folr1 Tjp2 Syt5 Pdpn Xdh L11JUS33
Actg1 Gata4 Lamb1 Papss2 Pclo Mbtps1 Pdia3 Cxcr4 Yaa Cux1 Pex13 Lox Cacnb1 Cyp26a1 Ighm Insr Myo1e Slc12a2 Myo18b Ppme1 Msh3 Tra2b Twsg1 Actn4 Ppt2
Kat8 Dld Meox1 Acly Sftpb Scd2 Chek2 Ranbp2 Gls Ccnb1 Fto Pcgf2 Mcm3 Morc3 Cadps Phox2a Plg Lamb2 Mapkap1 Dll3 B2m Mus81 sho Slc35c1 Tyro3
Zfp148 Onecut1 Drd2 KNK DMPL Foxa1 Mest Fkrp Fbxw8 Traip Sema5a Hyou1 Kmt5b Syna Aprt Spdef Atrx Creb5 Psmc3 Pik3r1 Med31 Krt19 Fgfr1 Flg Hprt1 Crh
Sh2b1 Pcdh10 Trim21 Ngf Postn Chmp4b Cav1 Ndel1 Ikzf2 Atf6 TMGC32 Elf5 Arhgap1 Oxt Cfc1 Stat5b Ltbp2 E2f1 Lama2 Bmi1 Nfatc3 Clcn1 Ntf3 Fen1 Emx1
Kirrel1 L7R4 DFP HPMD Pbx3 Gabbr1 Ptges3 Lhx1 Kif3b L15R7 Colq Prkn Itgb2 Lepr Ccr2 Hikeshi Pcsk6 Vamp2 SKIMP Dync1h1 Jade1 Dsg3 Adam22 STRX2 Eif2ak4
Kcmf1 Angptl6 Hrtfm7 AVC2 Noto H2-Ab1 vc Mgat1 Acadvl Musk Clic4 Mospd3 Rfx3 Capn5 Bub1b Zfp42 Ctnna2 Maea Neurod4 Mpv17 Adcyap1 Hmgb1 l1Rk7 Map3k14 Lpp
Bax Ssrp1 Usf2 Nos3 Rad17 Rac1 Nfe2l2 Nlgn1 Epas1 Hlf Med24 Hand1 Erbb2 Sele G3bp1 Wdr83 Pck1 Galnt1 IGDMR L11JUS43 Lpin1 Nfkbiz Gna12 Slc7a3 Gcm1 Jak3
Casp9 Cdk1 Sgcg Camk4 Trpm7 Cxadr Pygo2 Dbt Rgma Rev3l Fzd3 L4JUS10 Hsd17b4 Inpp5b Spry1 Frem1 Ssbp2 Nprl3 Slc40a1 Cx3cr1 Tcrb TBA Foxd1 Col19a1 Kmt5a
Mcm2 Egr3 Clec1b Krt8 Rock2 Casp8 Hyal2 Ppt1 Dscaml1 Cimap3 Sh3pxd2b Cubn Inpp5e Fezf2 Calr Sephs1 Glrx3 Ptgs2 Birc5 Pou3f3
